Organism: Homo sapiens
Source: Enrichr library ARCHS4 IDG Coexp
Set type: genes whose expression correlates most with the named gene across public RNA-seq samples
Resource: http://amp.pharm.mssm.edu/archs4

Genes (299):
ABHD15, AC002310.11, AC006994.1, AC008132.13, AC009950.1, AC019129.1, AC064850.4, AC092106.1, AC144568.4, AC241585.1, AC245100.1, ACAP1, ACTG1P14, ACTL10, ACTRT3, ADAM1A, ADPRH, AGPS, AIFM1, AMT, ANTKMT, AP000436.4, AP000619.5, AP001052.1, APRT,
ARGFXP2, ARL9, ARMH3, ATF1P1, ATG9B, ATP5F1D, AVP, B3GALNT1, BCL7B, BLOC1S4, BMF, BNIP3P25, C8orf34, C8orf44-SGK3, CALHM6, CARD8, CATSPER2P1, CBX3P2, CCDC30, CCDC42, CCR2, CCRL2, CD69, CD82, CD84,
CDK17, CDKL4, CELA1, CERKL, CGREF1, CHST13, CICP24, CKLF-CMTM1, CLEC3B, CNN2P4, CNTNAP3P1, COG1, COX4I1P2, CRIPAK, CSGALNACT1, CTD-2014B16.2, CTD-2285G11.1, CTD-2290C23.2, CTD-3148I10.9, DAZAP2, DBF4P1, DCK, DDX11L5, DDX11L8, DENND1B,
DISC1, DNASE2, DND1P1, DNM1P46, DNTT, DOK3, DUSP8P5, ECSIT, EFCAB14, EHMT1, EID2B, EIF2D, EIF3FP3, EIF4A1P12, EMB, ENO1P2, ENOX1, ENOX2, ENSAP2, EPHB6, EVA1C, FAM30B, FDPSP1, FERMT3, FERRY3,
FRG1JP, FRG2DP, FXYD5, GALR1, GBX2, GDI2P2, GIMAP3P, GIN1, GIT2, GLULP5, GPR65, GRIPAP1, GSTA9P, H2AC19, HEXD, HLA-DRB1, HLA-W, HMGN2P21, HNRNPA1P23, HNRNPA1P34, HNRNPA1P58, HNRNPA1P59, HNRNPA1P6, HNRNPD, HPS6,
IFT70B, IKZF1, IL2RG, IL3RA, IL9R, IMMT, INHCAP, INKA1, INTS7, JTB, KB-1090H4.2, KCNAB2, LDHAP1, LDHAP3, LEKR1, LHX1, LRRC63, LTB4R, LTC4S, LYPD6B, MAT2B, MBOAT1, MKLN1, MLLT10P2, MTX1,
MYL12BP1, NACAP7, NFIL3, NKX2-3, NOC3L, NT5C2, NTN5, NUDT18, NUP35, OPRL1, OR2T32P, PCYOX1L, PEX39, PGBD4P1, PIGO, PIGY, PIK3AP1, PLD4, PLEKHF1, PLP2, PMFBP1, PPIP5K2, PPM1M, PPP3CC, PRSS57,
PTGES3P3, PTP4A2P1, RAB29, RASA2, RBBP4P4, RELCH, RFLNB, RFX5, RFX7, RFX8, RNF139, RNF212, RP11-1012A1.7, RP11-111F5.2, RP11-134G8.6, RP11-145E5.5, RP11-151H2.3, RP11-167N24.3, RP11-22B23.2, RP11-257K9.8, RP11-302M6.4, RP11-325E5.4, RP11-343C2.11, RP11-364P2.2, RP11-390G14.1,
RP11-396M11.1, RP11-438L7.3, RP11-447H19.4, RP11-478C6.4, RP11-507K12.1, RP11-50E11.2, RP11-51F16.9, RP11-529H20.3, RP11-546B8.3, RP11-550F7.1, RP11-551L14.7, RP11-551L14.8, RP11-55J15.2, RP11-577H5.5, RP11-61L23.2, RP11-669B18.1, RP11-710M11.1, RP11-747H12.7, RP11-768G7.1, RP11-80I15.1, RP4-545C24.5, RP4-781L3.1, RP4-814D15.2, RP5-1061H20.3, RP5-905H7.10,
RPH3AL, RPL12P28, RPL13AP23, RPL23AP78, RPL23AP96, RPL31P33, RPL31P50, RPL7AP28, RPS3A, RPS3AP40, RPS4XP9, RPSAP45, RPUSD1, RPUSD2, RSRP1, RWDD4, SATB1, SDHAF2, SETP20, SGSH, SLC25A52, SLC7A5P1, SMIM10, SNRPEP2, STAG1,
STAT4, SVOPL, TAPT1, TAS2R50, TBK1, TESK1, TFAP2E, TIMM44, TMEM183A, TMEM204, TMEM218, TMEM238, TMEM39A, TMPRSS9, TMX2-CTNND1, TNFSF8, TPP1, TRAF5, TRAPPC13, TRBV15, TRMT1, TSPYL4, TTC7A, TUSC2, UBAP1,
UBE2J2, ULK4P1, ULK4P2, ULK4P3, UQCC1, WASHC2C, WDR88, XXBAC-BPG248L24.12, XXYAC-YRM2136_A.2, ZFYVE28, ZNF180, ZNF230, ZNF257, ZNF324, ZNF358, ZNF404, ZNF416, ZNF606, ZNF615, ZNF619, ZNF709, ZNF727, ZNF862, ZSWIM1

Gene set: GPR150 IDG GPCR ARCHS4 coexpression
